Organism: Homo sapiens
Source: GTRD 20.06 (part 3 of 6)
Method: at least one ChIP-seq meta-cluster of the factor in the promoter, -1000 to +100 bp from the transcription start site

Bound genes, continued:
ENSG00000257622, CROCC, FAM8A1, WSB1, MAF1, SCCPDH, CACNB2, LINC02547, HLA-DPB1, UBL7, HIC1, EPB41L2, LINC00410, MSI1, AC011374.1, LOC124903031, ENSG00000215067, CD320, ARMC8, ZNF778-DT, PBK, MAP1B, CLK4, MAP1LC3B2, ENSG00000224043,
TMEM51-AS1, RNY4, ENSG00000241146, GNAS, AKAP10, NLRP7, ENKUR, GNAQ, AC009560.1, SLC30A10, SIRT7, APCDD1, PRPF3, AL450992.1, SLC26A2, ASAH1, LNP1, GSX1, ENSG00000145391, RHEB, HSPG2, TIMM50, RAB11B, ENSG00000124593, TMEM179B,
RPL26P5, TENT5B, DHRS12, AC009720.1, SORCS3, SELENOW, ENOPH1, MCL1, MED6, LEMD1, LOXL2, ADGRE2, BANCR, SFXN1, GADD45G, RNA5SP243, ALKBH3-AS1, SCN9A, LINC01609, AC068492.1, ARHGAP1, AC093010.2, BMPR1B, LINC00112, TOP3A,
PRRG4, ZNF398, UTP3, TRAPPC13, GEN1, EIF2AK3-DT, GOPC, ENSG00000273189, TMEM201, FTCDNL1, NDUFB9, AL139424.1, ZNF333, HTR4, TIFA, BCL2L13, LINC02029, ENSG00000274740, ENSG00000283515, HSP90AB5P, ENSG00000223401, MRPL42, AP3M1, KDM5C, ENSG00000280176,
LTB4R2, BZW1, CD2AP, NR3C1, TMCO1, ENSG00000259655, RNU6-993P, BCL6, BBS7, CYRIB, TMEM147, ARAP2-AS1, BPNT1, MIDEAS-AS1, SYNE1, AL133372.2, SNORA23, RPSA, AKR1B1, GLS, INHBC, MED26, CA2, PPP1R16A, AC138360.1,
GINS3, AC023137.1, SH3GLB1, KRABD5, ZNF764, LIPA, WDR64, CARF, SYNC, RNF13, POR, NDRG1, ENSG00000200832, RNF115, BSCL2, GAU1, SNORD62B, ENSG00000273654, TC2N, ENSG00000224616, H4C11, ENSG00000268870, TGIF2, MSANTD4, AC134682.1,
SEMA4D, ENSG00000154874, FAM43B, CSTB, TESC, ILF3-DT, DDX60, SNRNP35, THOC7, PYROXD1, NCOA4, SNF8, ENSG00000223864, SOCS2, TOR1AIP1, GBA1LP, ENSG00000276991, IGSF3, ENSG00000205976, DGKE, MBLAC1, OR10A4, RIC1, SMIM13, MIR4772,
JOSD2, ZNF18, EPS8L3, USP22, FHIP1A-DT, APLP2, SMAD6, KLHL22, MGAT2, ABCC12, SF3B2, IGDCC4, WDR12, STK4-DT, AC124067.4, CSTF3-DT, ZNF146, NLRP1, OTULINL, NEK2, MIR1205, ENSG00000261092, CSGALNACT2-DT, RPA2, FSIP1,
AREG, ATP10D, MTND4LP1, SEPTIN7P2, LOC100419447, CCDC66, ENSG00000232059, NUMA1, SPATA13-AS1, RPS8P5, ENSG00000259931, FURIN, ESPN, ZNF202, AK2, MT-TR, DET1, GPR15LG, STT3A-AS1, ARL13B, RN7SL477P, TRIM38, PRR18, AC243654.3, TCEANC2,
PTX3, NEUROD1, DCAF5, BTBD8, ENSG00000260281, PLXNC1, ATF1, DDX19A-DT, DBF4, AC006449.2, EPC1, SASH1, DNAJC12, AC009531.1, SSR1, SLC71A1, MED28-DT, TNFRSF10D, RPS10-NUDT3, LACTB2, SFXN4, XKRX, VPS8, AL358473.1, RNU4-88P,
SLC12A6, AC093833.1, H2AC7, NRAS, AL513321.2, AL158211.3, RFESD, SLC12A1, NFE2L2, PARP11, SPINT2, DNAJC5, ENSG00000228167, GGNBP2, ARV1, DEPDC5, HSD17B4, ALMS1, GAMT, ZNF280D, ALDH1B1, ENSG00000240621, EPN1, COMTD1, PYCR3,
ADAMTS1, GSDMD, ENSG00000271086, ENSG00000197182, RPL7L1, ENSG00000279749, CLIP4, SCN5A, FAM135A, CARMIL2, ELAVL1, AC034236.3, CRADD, LINC02985, FLJ33534, KCNK1, MRPS18C, ENSG00000234076, XIAP, DNAJB12, ARID4B, RNU6-1065P, ZBTB33, AC005618.1, FGFBP3,
RNF217, AL035404.2, PNRC1, ENSG00000206120, LRRTM3, SH2B1, C9orf78, DEPDC1-AS2, TPD52, ENSG00000253819, RBM6, TRAV36DV7, TLR6, ENSG00000233723, AC027031.2, HELLS, VPS16, CIC, LOC101929536, P2RX6, ADH7, MYO1E, ENSG00000258271, HSPA12A, GDF9,
ANKRD13D, PRSS30P, PRKG2, TTC21B, ATP1A1, KCNRG, ENSG00000281162, KATNBL1, SLC5A4P1, DNAAF2, AP4M1, TFPI, CNIH3, ENSG00000255552, WASL-DT, ZSWIM5, TMBIM6, MAP7D3, RPS29, ENSG00000269118, ZC3H12C, ENSG00000279029, GALM, DDRGK1, PRMT9,
METAP1D, INHBA-AS1, FZD6, SGSM1, ENSG00000219797, TPI1P2, UPRT, RTN4, ABCC5-AS1, TMEM74, HSD17B1-AS1, ATF2, LINC00933, SNX29, OXA1L-DT, DUSP16, SRSF12, PTPRR, LINC02139, LINC00479, TMEM33, PLK2, CCSER2, CCDC7, PDSS2,
TECPR1, PEX16, RPL15, RN7SL832P, GUCY2GP, ENSG00000243368, ENSG00000255139, MIR6499, VAX2, DBF4B, ZFPL1, GAS6-DT, SEC14L2, AL159169.2, SLC9A1, ATP23, CXCL8, ENSG00000259132, ENSG00000238139, ITGB6, KCNIP4, ENSG00000280307, ENSG00000215154, MRPL43, KCNJ8,
RNU7-133P, EXOC4, AL590787.1, RPL10A, CSDE1, CTDSPL, CACTIN, ENSG00000183308, SCYL2, BCL3, AC018653.1, ENSG00000256566, GAB2, KLHL25P1, HOXB4, GAPDH, LOC646548, RNU4-2, ACTBP12, SAT1, LUC7L3, SLC12A2-DT, TMEM177, AL021578.1, GPATCH3,
CDRT15P3, C5orf24, ZNF503-AS2, TIGD4, AC010336.6, AL359915.1, ENSG00000235058, IMP3, MED12, AC116351.2, ENSG00000273106, ENSG00000267653, QPCTL, NEUROG2, AFF1, CC2D2B, ENSG00000258077, CDK13, SLC25A44, MIR4734, IKBKB, ENSG00000264150, RPL36AP27, ACADS, TGFB1,
ENSG00000275592, NDUFA13, CYREN, FAM222A, KRT8P46, STAU2-AS1, ENSG00000279673, ENSG00000262708, GALNT10, PPME1, GLIPR1L2, MIR3646, LEPROTL1, NR1H2, LINC02243, ENSG00000278773, AC080078.1, RNF146, ZFYVE27, CDK15, AC084036.1, EDNRA, KMT5C, LINC00837, RFC5,
TFIP11, ZNF619, ENSG00000269038, DAB2, ENSG00000255007, SNORA38, CDCA3, LARP4B-DT, SNX16, ENSG00000204685, SBF2, MRPL4, SLC43A3, SOX21, RNA5SP212, ENSG00000269303, PDXK, C1orf53, NTMT2, ENSG00000259319, RNF181, AC114271.1, KIAA1217, MS4A8, MIR1302-3,
HEMGN, EBF1, CENPU, FGF7, FBXL3, TRIML2, ZNF230-DT, OGFRL1, ENSG00000264444, ENSG00000224093, MFAP4, NFIB-AS1, SPATA33, ENSG00000169093, NPAT, RNF186, HERC5, CAMSAP3, ARMC7, WDR77, RPL5, ARHGEF38-IT1, SLC46A1, B3GNT3, DNAJC7,
MFSD8, RNU6-610P, ETV6, ZGRF1, TMEM230, GPR63, LINC01258, ENSG00000272741, MCM3AP-AS1, RIC8A, AGTR1, VEPH1, ETV3, TP53AIP1, SCAND1, TEX26-AS2, TXNL4A, ENSG00000271430, FZD2, EED, MBNL3, AFP, PGC, RN7SL267P, YJU2,
ENSG00000273084, ENSG00000279845, LOC124904546, WDR27, POLI, RFC1, POU4F1, ENSG00000242136, PAFAH1B3, LOC101926964, C4orf51, TTC32, RNU6ATAC11P, ENSG00000232903, CASTOR3P, TMEM30A-DT, LDAH, TMOD1, ENSG00000214222, HR, SMC2, HSPA8, MICA, BARX1-DT, RNF20,
NTMT1, ENSG00000235253, AC025947.1, RNU6-999P, ENSG00000235645, AC004908.2, ARPP19, PDP1, NKRF, LIX1L-AS1, H3C9P, CPT1A, ACTR1A, NODAL, AC053503.4, AC011005.4, HES1, UNC45A, NOL9, USP53, AC132872.1, LOC105372165, ENSG00000249795, ZNF41, ERLIN1,
DCP2, PCSK4, ENSG00000259496, ENSG00000279022, PHLDA3, GPATCH2L, MRPL21, ABHD14A, POLD3, FBH1, AC011726.3, MAPKAPK3, BAD, ENSG00000255508, MNT, AKAP5, RADX, MON1A, NUP98, MYOF, ZFYVE9, LINC00540, MANCR, FOSL2, ITFG1,
ZNF615, PIRAT1, RBFA, EHMT1, PARS2, MIRLET7D, RPS15AP36, ZMIZ1, SNORD82, RNA5SP429, FHIT, MIR570, LIPH, COL6A5, ABCC5, ATXN2L, RNU6ATAC32P, SNAI3, AKT1, BORCS7, MTHFD2P1, ENSG00000257065, GATD1, TMEM179, SH3BP5L,
ENSG00000282527, MT-TW, RN7SKP83, LINC01262, ADCK5, TRMT10A, SUMO2P5, MTNAP1, ARHGAP29, PIH1D2, MTMR8, LINC01605, CALHM5, MAD2L1BP, PGS1, SLC25A27, TRAPPC1, NFIB, ASAP1, ENSG00000253666, CDC42EP3, PALLD, AC243585.2, HCFC2, RBM34,
RNU6-403P, SETD3, ENSG00000241651, LOC105369187, PCBP2, ASGR1, ZSCAN32, ANXA2R, CDK2AP1, TBC1D5, FMC1-LUC7L2, AL121672.3, WDR74, ENSG00000279719, PRDM16-DT, ENSG00000271680, CTNNA2, Z83851.1, ATG4C, AC006249.1, IMPDH2, E2F1, SDK1, CRISPLD2, MDH1,
GABPB1, C17orf58, AL450267.1, MT-TT, WHR1, SNHG3, WNT11, UBXN4, RRAGC-DT, HOTAIRM1, GINS1, KCNAB3, AL160313.1, ENSG00000279123, RGS4, LOC101927692, PPIL3, CHCHD7, CYP51A1, KDM6B, EVC2, STMN1, OR5B17, LOC105369167, C4orf33,
VPS35L, SLC25A22, CALB2, AURKA, PHACTR1, BICRAL, ITGAE, RPS20, IGF2BP2, RNPC3, ERI1, OTUB1, FOCAD, MDH2, ENSG00000186184, ARGLU1, SAXO5, COX15, GLRX2, NDUFAB1, TMEM47, LOC101927588, ANKRD33B, ENSG00000247735, LINC02324,
AC099343.2, IMMP2L, ANGEL1, ZNF823, RPSAP19, ENSG00000270607, RN7SK, RBM39, ENSG00000270024, SPOP, ENSG00000182057, TNIK, LOC101928893, ZEB2, ZKSCAN5, LOC124900285, APOOL, ENSG00000272994, PEX1, AC044839.3, AC068196.1, AC055717.2, LINC00880, ATP5PB, ADPRHL1,
AC012368.2, CDH6, OBSL1, TARBP2, SULT1A1, ENSG00000272645, ACVRL1, POFUT4, THAP10, MYEOV, TRPA1, SIPA1, ENSG00000186047, ANK3, RRP12, ENSG00000230098, ATP2A2, AP003419.3, CD164, CMTM6, ENSG00000227398, MTFR1, MOSPD1, AL138885.2, ZNF568,
UQCRC2, SLC45A2, MAX, ELAC2, ENSG00000263627, TRAV8-2, BCL2L11, RARS2, TMEM145, ENSG00000279753, ATP5MC2, TRMT5, ZNF37BP, LINC01483, EFNA1, ECE1, TRMT1, AL021707.8, LAIR1, PES1, TPRG1, AC009495.3, GNA12, AC092920.1, ENSG00000277967,
MPL, AL355802.3, PCMT1, TRIDDENT, ENSG00000242911, C3orf86P, ENSG00000234690, ITM2C, LOC100130357, MAGI3, BNC2-AS1, ITGA3, ZNF496, LINC00484, TMEM94, MIR3154, AHCYP7, SF3B3, DYNLT4, TADA2A, ACAT2, ITPR1-DT, INPP5K, SYT12, DGUOK,
NBPF3, SNX10, PKN2-AS1, EBPL, MIR3679, AL135934.1, MAML1, DAPP1, LSM1, LOC105374971, ST6GAL2, SLC35A3, SUGT1P3, ARHGAP24, SLC2A4, AC011396.1, ZNF175, LANCL2, RIMKLB, TREM1, TAF1B, SLC17A3, AC127459.1, AP000786.1, NR2C1,
ZNF714, SPCS3-AS1, RBBP6, ARL4C, COX17, FAM120A, METTL14, SNORD95, SAFB, ST13, ACSM4, IGSF8, SLC35E3, PSMB7, MIR99AHG, AC022784.6, TRIOBP, STARD3NL, DGAT2-DT, ZNF593, TMEM210, CREB3L1, RTF1, PLEKHN1, ICMT,
TBX22, ISYNA1, TMEM39A, RETREG1, ARFGEF3, RNU6-169P, LPCAT2, IRF9, SART3, AL122017.1, AC099508.1, LINC00652, UNC93B1, AC093152.1, ZFAND1, CFAP210, UBXN10-AS1, FBXO11, ENSG00000281311, PPM1N, CHAF1A, RN7SL824P, UBE4B, NACC1, LRRC4C,
CPNE3, LOC105375878, DNAJC14, RNU6-1047P, SULT1C2, MIR4259, BMERB1, ANKRD28, LRR1, DTNB, AC012506.2, MRPL30, SRD5A1, NCKAP1L, SNORD12B, ADRA1B, URB1, OSTM1, FGD6, AC092468.1, GZMA, CDH12, CAPZA1, NEU3, PLD2,
MAP4K3, P4HB, AL033539.1, DR1, ID2-AS1, PDRG1, STX2, MIR4422HG, BLTP2, PFDN6, CAMLG, ENSG00000237166, MBD3, ANKRD46, BRWD3, CHEK1, ARHGAP31-AS1, COL6A4P1, LHX2, CIT, RN7SL272P, RAD54L, ENSG00000271414, MLLT10, ENSG00000249838,
POLR1F, ENSG00000251730, ENSG00000277583, WRAP73, RBMXL1, CELSR3, ENSG00000223725, RNU6-784P, PDCL2P2, ENSG00000224647, F11R, ZNF271P, DNAJC1, ENSG00000279422, HSDL1, DDX54, GRB7, SLC35F5, PHAX, ENSG00000272921, ENSG00000231770, SCAND3, MICALL1, DGAT2L7P, MST1R,
SLC25A37, VEGFB, CYP2AC1P, OSBPL6, ENSG00000272250, MTCH2, CUEDC1, ANO6, ENSG00000249876, ZAR1L, PARP9, HESX1, TDRD6, PLA2G4B, PIGU, AC011731.1, TEX9, FERD3L, C1orf116, MED16, OR2Q1P, GPD2, PRKAB2, RPL35, ENSG00000258620,
SEL1L, AL359636.1, KLC3, TSC22D3, AC121761.2, NPTN, TBX18, TCP10L, MTCO1P7, EPPK1, RAB6B, LHPP, TOR4A, AC013436.1, MCUB, PIMREG, ENSG00000255517, MEIS1, MRPS24, DAO, MCTS1, GAR1-DT, GALNT7, THOC1, AVIL,
MINDY1, ENSG00000272869, ENSG00000233720, TRGJP1, CLEC6A, AC100791.1, GABRB3, IFT27, TAF6L, GUF1, ZMYND10, AC068025.1, PDCD10, AC011747.2, DCUN1D3, IRF8, ENSG00000259381, KAT5, ISM2, NARF-AS2, DYNC1H1, FSTL3, EDAR, AC027088.2, COL27A1,
ATL3, KBTBD6, BANP, ZBTB37, NAA38, BTBD2, RNA5SP108, ENSG00000279962, FRG1HP, KLRC4, ZRANB3, ENSG00000219273, MRPS36P5, UBE3D, NGFR, LOC105375483, FANCD2, CD68, LOC107984195, DCPH1, ENSG00000259347, DEPDC4, SNX24, ASB16-AS1, DYNC1I2,
WDR4, AC233280.1, PSMG4, ENSG00000256206, CDON, ZP1, TRAPPC12, ARL8B, STEEP1, ATP5MC1, ENSG00000279114, JAKMIP2, ACTG1, ENSG00000237126, ENSG00000266304, TPGS1, PALB2, GAL3ST4, MIPOL1, ENSG00000280105, PAK1IP1, FSTL4, SALL3, SMPD3, HAUS3,
ENSG00000215878, DPP7, IQUB, ANTKMT, ZNF234, KRCC1, REST, LINC02443, MRFAP1L2, SLFN5, AL139099.4, STARD4, ANKRD29, EMP1, AL160408.2, RBM26, SMC4, NDUFS4, GNAI3, LINC01722, HES4, PSMD14-DT, ZNF114, MGARP, SLC16A5,
LOC124900348, CBLL1, RN7SL597P, ENSG00000267422, ADIPOR1, PHC2, CORO2B, S100A12, ARHGAP11A, SCN4B, AC099811.5, TSPAN5, VN1R70P, ENSG00000238123, AC011445.2, ENSG00000233509, RNA5-8SP2, GPER1, TGDS, UBE4A, PPFIBP1, MRPL52, TMC1, RNU6-377P, ANXA1,
RSBN1, ENSG00000250651, SLC1A5, TLE5, XKR9, TBXAS1, RDH10-AS1, NDST2, TWF2, SNORA14B, ZNF345, ATP1B3, MIR5194, MEIG1, CENPX, DNAAF9, ENSG00000253772, ZDHHC12, H2AZ2-DT, HJURP, PIP4P1, RRN3P1, TNFSF18, SOCS3-DT, PEX11A,
DIS3L2, PPP3CB-AS1, MIR6129, LINC02614, ENY2, AP001330.4, AC055811.1, EVI5, AC020661.4, ENSG00000258777, CHST2, INO80D, RCE1, CHCHD10, TXNL1, ACSBG2, ESRRB, MYBPC1, CCL3L3, PLS1, AC134043.2, VN2R10P, NT5DC2, MRPS14, ENSG00000267475,
CHAMP1, ENSG00000257379, AKT2, SYNJ2BP-COX16, MIR2117HG, COPS5, RNF31, HGFAC, SNORD2, MEMO1, MAP1LC3B, FO704657.1, GPX1, AC011773.1, MALT1, LEMD1-DT, ENSG00000249755, RNY4P20, ZBTB14, TRAF3, WDR45B, TSPAN14, DYNLL1, ABI2, RIOK1,
EOLA2-DT, TOM1L1, HAT1, RPL13AP12, GADL1, KLHL13, MT-TF, IL6R, LOC100289230, ENSG00000220412, NDRG3, RNU5A-1, ENSG00000276089, ZNF747, ENSG00000232807, CRAMP1, HOXC10, Z93403.1, NOTUM, C19orf53, NINJ2, PRSS16, SENP8, APOBEC3B, ATP6V1D,
INPP5D, PRKD3, CRYBG2, ENSG00000280188, TET2, CLK1, ENSG00000267340, TBC1D9, AL807740.1, RNU11, PRPF19, ZNF599, GIPC3, WASF1, TMEM154, AC084757.2, DDHD1-DT, LPCAT4, DYNLT2B, MAP2K3, NUBPL, ENSG00000254762, RAB3GAP2, AGPS-DT, NECTIN4,
TTLL12, AC010280.1, CHRD, ENSG00000183674, UBE2J1, ING2-DT, ENSG00000258117, CA1, RNF111, GPSM1, RPL10P13, OSTN-AS1, APPL1, AC084262.1, RN7SKP175, HOXA11, FIGNL1, PABPC1, RCN1, ESRP2, FAM20B, ENSG00000279794, IL36G, FAM151B, ENSG00000228044,
DBR1, FASTKD1, DOCK4, MORC2-AS1, ENSG00000253653, ABHD3, ENSG00000259678, TMEM209, ZC3H3, ENSG00000276784, TRAJ34, AL590666.3, CCDC80, CDK6, DDR1, ITGB1-DT, AC090907.1, MIR3144, ATXN7, LINC01623, ETAA1, CEP295NL, ENSG00000266960, NTM, RNU7-8P,
STXBP1, CHRM3, CACNB3, TMEM18, MLLT3, WDR53P1, SUMF2, SMARCD1, AC012306.2, BTNL12P, TAF7, PINLYP, SIGLECL1, H1-2, ENSG00000253552, ZDHHC13, ASCC1, LINC02482, AC100791.2, ZFYVE26, UBE2V2, TEDC1, EGF, SNORD114-28, ZC3H15,
ENSG00000231822, DDX3X, ZBED5-AS1, MIR3912, PIP4P2, ANKRD13B, ENSG00000255000, AC026401.2, PIGN, MAP7D1, CDC50A, ENSG00000242244, ENSG00000275646, SYT17, HEXIM1, DNAJB2, AC079793.1, PRR5-ARHGAP8, SLC25A39, AC074050.2, ENSG00000277319, ENSG00000228512, TRIM54, LOC101927572, HEATR5B,
GPR108, LINC01778, AC009133.2, DNA2, FANK1-AS1, ABCA2, ZNF296, ARNT2-AS3, NUCB2, ENSG00000197099, GUCY1A2, ENSG00000238132, AC068831.6, LZTS2, SRP19, MOGS, RNU12, LOC105369908, DSCAML1, DVL2, GLP1R, DLGAP1-AS6, IL15, METTL5, RNU6-406P,
AVPR1A, IDO2, ENSG00000255443, CARD9, PSD4, AL139384.2, H2AX, AL731577.2, GHR, RAB5IF, PSMD5, MISFA, MED12L, CWF19L1, KIF21B, COCH-AS1, PER2, SYT1, ZDHHC16, MIR4754, AL355073.1, CMTR1, C10orf90, RNU7-169P, ENSG00000260992,
TUBB2A, MTHFR, SETD4, TFPT, EPS15, UQCC1, PHF20L1, DOLK, ENSG00000253582, GTF2IP4, MALAT1, BAZ1A, COMMD4, AC026462.4, ERVE-5, RPS27AP6, BST1, VGLL4, MIR100HG, AC073316.1, H2BC21, PORCN-DT, B4GALT6, SPTLC3, TLX3,
SEMA3D, CNST, EML4, EMC8, ARF4, PCDHGB1, AKAP17A, SYBU, MIR548AQ, TRIR, PAM16, AC027307.1, VPS37D, KMT2D, ATP8A2, ENSG00000251298, ZNF789, ARNT2-DT, ENSG00000120709, RUSF1, NKAIN1, AC069185.1, PSTK, HNRNPK, TRIB2,
AC007687.1, LINC02526, VDAC1P9, RABEP2, SLC27A5, DYM, INMT, RNU6-571P, ENSG00000226804, LRP2, TNF, NCOA2, RNF138, HVCN1, UBE2B, TEP1, MIR302A, ENSG00000279082, AL449423.1, AC083906.3, TMPRSS15, SLC35B3, KLHDC8B, SLC29A2, LOC124903422,
TMEM26, OLFML3, ENSG00000283234, PDCD6, SNHG26, ENSG00000280959, SCARB2, NARS1, TRIP13, TMEM161B-DT, EHD2, C17orf75, TMOD2, AC016405.2, SLC26A11, CUL7, RNU6-1231P, NQO1, GOLPH3, TTF1, CCDC68, BECN1, PARVA, NUDT6, AKAP11,
CDC25A, LOC124905119, MIR7-3HG, SYMPK, STAT6, PICART1, ENSG00000197912, SAMTOR, SFI1, CHTF18, IER2, C6orf47, NCF4, AC142472.1, ENSG00000244086, CPSF4L, SV2A, NFKBIZ, AL449266.1, CD74, ENSG00000244879, CCNO, ZNF621, ART3, MIR584,
WDFY3, SH2D5, RSKR, IRX4, ENSG00000227028, DISC1, FAM149B1, ELP6, AL357314.1, RNA5SP353, NAA10, BX284668.6, PPIL4, AL356740.1, ENSG00000254554, IDS, SNORD13, SHC1, ABCD3, ISLR2, ZNF582, ENSG00000206828, ENSG00000259059, DONSON, CUTA,
UHRF2, SYNJ2, ZNF226, ENSG00000261208, ZNF783, NAA11, ZP3, WDR46, ZBED4, WBP4, ITFG2-AS1, LOC124902769, RPL21P99, EMX1, LOC105375750, LINC01111, SMAD3-AS1, ENSG00000224897, CAPS2, PARGP1, PARL, MIR3163, PCYT1A, ENSG00000213310, DRC4,
ADTRP, MKRN2OS, GULP1, NAT10, AC005625.1, TCIM, ERMARD, TFEC, AC004080.4, SLC41A3, SH3YL1, MIR4638, KIAA0232, MIR4515, VCL, COQ9, TRNAU1AP, CDCA4, KATNIP, AC093277.1, SKP1, MSANTD2-AS1, GMNN, F3, DNM1L,
CTTNBP2, LOC102723944, VCPIP1, H2BC11, HSPBP1, TERC, CETN3, ENSG00000269637, ENSG00000232096, ANXA5, PTGR3, PPM1A, AC100778.2, NPAS3, MRPL20, B3GAT1, LINC03036, MYBL2, HAGH, ENSG00000236957, LPP, MT-TL2, DOK1, NETO2, AC093620.1,
PRPF4, AL161772.1, PYCARD-AS1, ADGB, ENSG00000271853, C6orf52, TGFB1I1, ENSG00000276067, ZC3H7A, EMP3, PRSS22, ENSG00000278388, ZDHHC9, CDS1, METTL26, SRSF6, RNU6-1, ENSG00000270084, UPF1, AC004825.2, BSDC1, CACHD1, SPATA6L, CEBPA-DT, GUCD1,
AC073610.2, IPCEF1, SIRT2, IPO13, CLN6, SLC1A6, EIF3A, DDX21, PRDM10-DT, AL360012.1, TMEM200A, ENSG00000151067, ASH1L, TRAJ27, SNRPD1, S100A5, TRIAP1, KLK10, MT-ATP6, GPNMB, TIMM10B, UBE2T, AL451042.1, MRPS31P5, CLIP2,
ENSG00000230465, ASMER1, CLPB, CRELD1, YY1, C10orf88B, RPL21, AC092941.2, RPL21P109, AL020996.1, POFUT3, RTCA, PURB, SLC35F2, EIF4A2, MIR3178, CCDC28A-AS1, MAP7-AS1, BAAT, SIAH1, KIF23-AS1, FAM149A, INTU, H2BC27P, CSAD,
PKP4-AS1, PFKM, LGALS3BP, ENSG00000258325, SWI5, FGR, PMEPA1, ZFHX4, POGLUT2, RPL37AP9, BRDT, TBC1D19, TRAPPC2, MRPS6, PPP1R12B, MTG1, AL358472.4, PDHX, TGS1, EPHA2, SERPINB9, DENND11, RPL19, ENSG00000259339, S100A4,
RCCD1, SCARNA21, COQ4, TMEM65, GATAD2A, BBS4, MYB, DCLRE1C, ENSG00000273217, SPTBN1, AL732314.6, AXDND1, METRNL, FABP2, BRD4, TMIGD1, ZNF3, UBR7, LPGAT1, ENSG00000230201, RPS2, ZDHHC7, TDG, NFYA, ZNF445,
EPCIP-AS1, LINC02431, SLC39A11, AC100778.3, HECW2, KBTBD7, NAT14, SIRAL1, SCRN3, ISG20, SYTL5, SYCP2L, AL158152.2, DERA, ENSG00000233318, IL20RB, UBC, PRDM16, ENSG00000239453, RPL14, MRPL57P7, LINC01607, WWC1, HNRNPH3, CHST15,
PICK1, PRPSAP2, IFIT3, CDCA2, MERTK, POLR2B, CNPY4, EGLN2, HEXA, SLC38A6, USP43, ENSG00000260795, AFG2B, RD3, STX16, AC091563.1, SLC35G2, ENSG00000225678, MAP3K1, C1GALT1C1, PIGG, SRPK2, INKA2-AS1, AXL, HTD2,
MAP2K5, LOC101927702, LINC00616, UBOX5, CUL1, CFAP57, OSR2, RNA5SP448, MYG1, PLEC, LEF1, TXNDC17, AC020765.2, AL133240.1, ZBTB6, AL133551.1, LTB4R, GRIN2A, TNFAIP8, UFL1, AGAP11, MS4A15, SNHG5, GZMM, POLR1A,
BCAN-AS2, ATP6V1A, DOC2A, THEM4, CHRM3-AS2, OSMR, HSPA1B, PPP1R15A, AGL, ANKRD13C-DT, RNA5SP51, LINC02272, AL356310.1, ENSG00000271784, LINC00687, H2AC4, ENSG00000169084, TAF11, DNAH8, PLEKHO2, MCF2L2, ABHD13, ENSG00000260944, CALCRL, RNU4-86P,
AC010327.5, CHMP3, NAP1L4, FXYD6, RABGAP1L-DT, NRXN1, ZDHHC8, STIMATE, CARNMT1, KCNH1, CD69, ENSG00000283246, SHE, FHIP1A, TRIB1, COX6A1, OSGEPL1-AS1, DDX46, SMG6, DGKG, OSGEPL1, AP001178.1, ENSG00000272724, VINAC1P, DBIL5P,
MYDGF, AL031600.2, ENSG00000279901, RAB19, PCDH17, AC007250.1, SLC49A4, RPS18, VOPP1, ENSG00000240063, AFF4-DT, EEPD1, LINC01433, KDM4C, MMP19, BACC1, MPHOSPH10P1, ENSG00000255354, SCAP, RNU6-316P, ENSG00000277602, LOC124900277, DCTN6-DT, TRHR, VASP,
LY86, ANKMY1, NPM1P38, MBOAT2, P2RX5, AC002470.1, RNU1-146P, GPBP1, NCBP2-AS1, ENSG00000213204, KRT80, ENSG00000258650, TFDP2, SNHG16, MOB1A, ENSG00000232879, GP6, DIAPH3-AS1, GNPDA2, ESX1, ENSG00000253173, MIR4664, PKN2, MLYCD, TEPSIN,
RPL26P8, FRRS1, ZNF14, LINC02008, RNF168, DROSHA, ZNF274, PPP1R2, AC097372.1, ZNF474, ZKSCAN1, P2RY6, COX10, OXLD1, SFN, ADAMTSL3, HTRA4, ALDH7A1P2, AC087521.3, FBXO36, ENSG00000267282, GPR87, AL683813.1, MTND5P33, XRCC3,
TAP2, COBL, NRG1, LINC03017, CHTOP, DIAPH1, SLC20A1, MIR1285-2, ENSG00000279863, TMEM256, CEP70, NFATC2IP, TSR2, DOK7, RBM48, DUSP5, DESI1, VPS29, PIK3R1, FAM220A, SEC23IP, MIR378E, DPY19L1, MT-TV, MPC2,
PDIA5, EFR3A, METTL1, SNORD59A, H2BC7, SPINK4, FOXJ1, RNY3, ARL14EPP1, MRPL22, TMEM169, TPCN2, SRD5A3, ENSG00000259641, ENSG00000227038, TWIST2, RNA5SP18, MARCHF6-DT, ENSG00000252410, ENSG00000251131, NEK10, MIR597, KLRC2, ENSG00000258179, EHF,
ASB9, ARRDC3-AS1, MPDZ, TBC1D22A, CTSK, OBI1-AS1, MOSPD2, SHOC2, LUC7L2, AKR1C3, PLEKHA5, PARP12, GUCY1B2, AKAP8L, TIMM44, AC011815.1, ESYT2, MTARC2, GAS1RR, AL137796.1, TMEM237, AL031665.2, ZNF33A, RNU2-35P, HOXC11,
HACD2, ARHGEF33, NHSL1, VN1R108P, MAGOHB, ZNF138, AL662844.4, RPL12P25, RNU5E-6P, MIR3936HG, KLLN, C10orf95-AS1, RPS2P49, NDUFC2, ENSG00000239969, NLGN1, ABCD2, AL034428.1, TMUB2, KIN, WDR11, AL138812.1, ARSD, CHD6, CDR2,
B4GAT1-DT, BRICD5, SLC9A2, ZNF337-AS1, SNORD101, ZC2HC1C, MIR4645, CT70, CFDP1, CAP1, MGAT4B, PICALM, NBPF12, ENSG00000264093, ENSG00000214433, PCED1A, ENSG00000255014, GBP5, PASK, ENSG00000228288, BHLHE40-AS1, PLOD1, ENSG00000279793, IPO9-AS1, ENSG00000267174,
ANKRD6, FOXO4, ATP5ME, RASGRP2, ANKHD1-DT, LOC124902108, RASIP1, ZNF860, NFE2L1, ILF2, IKZF3, ENSG00000253603, CCDC187, RGS5, KPNB1-DT, TAF1, SNORA63B, AC003991.1, SNORD113-7, PEX11G, YDJC, VDAC3, TSPAN6, HOXA3, WWTR1,
ELOB, ENSG00000262583, XRRA1, ENSG00000214106, DNAJC9, ENSG00000274086, CASK, CMTM8, ENSG00000269588, AC005614.1, PRRC2B, NRDE2, LINC01091, CFTR, PRR11, IPO8, ENSG00000246982, KCNE1, LRIG2, VPS26B, ETFA, SKAP2, ATXN2-AS, AFF4, RIC8B,
SEMA5B, BPHL, MIR4263, PLK3, AMN1, ITPKB, LOC124900463, DNAJB4, CISD1, ENSG00000279538, AC090948.2, ENSG00000228015, RPL7AP83, FAM222A-AS1, ALDH1A1, HEXD, AP003555.1, ATF5, UCN3, ALYREF, ENSG00000254140, HACL2, AF124730.1, SLA, PDPR2P,
MSC-AS1, SNORA74, CASZ1, MIR3165, KHDRBS3, CIMIP6, PTPRS, LOC124900247, GIT1, SINHCAF, CACNA1A, ZNF446, THUMPD2, AKAP7, ENSG00000243479, TTC1, ENSG00000237234, KRT36, ISCU, SNHG7, EML1, SCHIP1, NAGA, PRMT5-DT, AC012368.1,
GAPVD1, AFAP1, LOC124904668, UCA1, ZNF770, MYLIP, Z94721.1, ENSG00000236942, AC027575.2, SLC2A4RG, MTUS1-DT, ZNF778, AP002856.2, CTNNA1, TCERG1, ARFRP1, AJ003147.1, SURF1, UBQLN4, TFDP1, PLEKHA3, CDC37, KRT18P61, Z98752.4, SCLT1,
MIR762HG, ABCA9, PDE4D-AS1, PERP, LOC100421465, ASF1B, AC111149.1, MIR3142HG, AMIGO3, MUC19, MIR4646, SLC31A1, AL162258.2, RNU2-4P, TMIGD3, LOC124902629, FBXO45, GRIN2B, SH3TC1, R3HDM1, TMEM54, ENSG00000254699, VMAC, FRS3, RNA5SP230,
ZNF554, AC005828.4, DKK1, ETV1, RCAN2-DT, MIR596, AMN1-AS1, RHBDL3, LRP11-AS1, MIR376C, ZBTB7A, ITLN2, WDR3, LURAP1L-AS1, NOM1, NRCAM, ENSG00000255280, ENSG00000267278, PKD1L2, NDFIP1, NRM, COLQ, LTO1, ENSG00000257155, ENSG00000182621,
SORBS2, TAB1, SLC9B1, SORD, PCNP, HOXA9, TMX3, CASTOR1, ZNF513, H2AC16, WWP1, DOP1B, ZNF510, PTPN13, GON4L, RNF215, GCN1, BEST3, PEX13, IKBKB-DT, ENSG00000225183, ENSG00000258352, ABI1, ENSG00000262879, EIF2D,
ENSG00000116652, AC134772.1, ENSG00000230021, OLFM1, OCIAD2, GLUD1P3, HSD17B6, SNORD34, MB, ENSG00000280734, NPR1, RABGAP1L, ENSG00000245526, TYW1, AC020910.5, ENSG00000253330, AHCYL2, GRK4, SLC35A5, TENT4B, ARL14, ENSG00000236333, NOP53, LINC03046, ENSG00000268643,
PRKCG, FAXDC2, SEPTIN7, AL357127.1, TLR5, NAB1, AC120498.9, TGFB2, ENSG00000273257, ZNF385B, AC068234.3, VMP1, ACBD3, CIAO2AP1, AC018680.1, EIPR1, Z93930.2, PXN, SNORA50C, PIGC, LDLR, ENSG00000243491, RNASEH2C, EFR3B, ENSG00000224632,
AQR, LPIN1, LAMTOR5-AS1, NFATC4, HPS4, ITPR1, ENSG00000259242, MZT1, INF2, AC129492.2, SYNPO2, AC005537.1, ERCC5, PRDM15, TTC23, BRF1, ENSG00000235501, PTCH1, ENSG00000236176, SLC8B1, USP40, MEIS2, CACTIN-AS1, SLC22A14, CPSF3,
GSPT1, FKBP3, CCDC12, MBD1, RNA5SP354, TRIM26, MRM1, S100A13, ALOX5AP, ENSG00000198948, PHLDA2, ELL2, AC114956.1, AL359636.2, RPL24, CCDC186, GPATCH4, DCLK2, HIF1A-AS3, ENSG00000227295, RALA, EMSY, FRG1CP, CSK, KRT8P12,
LMF1, NDUFV1-DT, CSHL1, GINS2, PRKCQ-AS1, HOXC6, TCP11L1, ZNF644, ENSG00000230570, POU2F2, PRKRIP1, SLC2A2, RPL15P20, NLRP10, ENSG00000230313, CNTROB, DCTD, ARLN, PSD2-AS1, ZNF304, CAPNS1, MCM7, ENSG00000254275, SORL1, ENSG00000267047,
MAST1, RFXANK, CGB1, LINC01708, ILF3, AC087289.5, ATOSA, SLCO2A1, CHST7, PAX6, CXCL6, PLG, PHLDB1, PARP1, APP, IQGAP2, TCAIM, ST20-MTHFS, KTI12, IRAK1, AP1M1, PRLHR, AVPI1, TENM3, ANXA6,
SDCBP, EXOC3L1, HNF4A, MIR302D, GABBR2, ZNF484, ENSG00000277108, YME1L1, ENSG00000255136, TRIM5, ENSG00000257953, KANK4, USP6NL-AS1, KCNC3, DTWD2, HOXB3, SRBD1, FOXC1, CANX, VTI1A, ENSG00000280414, NUSAP1, ALDH1A3-AS1, MAL2-AS1, PSMD10,
PPM1D, MXRA7, KLK7, AP005273.1, SCYL1, LOC283299, PIK3IP1, LOC124905349, SPAG4, ELOVL3, FGGY, PHLDA1-AS1, EPDR1, VAMP8, ENSG00000279431, AL358790.1, TOP3B, SCMH1, INTS3, ENSG00000215447, DENND6B, LRCH1, RAD9B, TRIM34, GLB1L3,
XRCC5, ARSB, RIOX1, BACH2, TCTN3, ENSG00000271264, VPS33B-DT, SNORA30B, TGFBR1, LINC01370, ABHD5, ENSG00000203706, CYP2C18, TTLL11, KIFC3, EID3, ENSG00000267530, ENSG00000144785, ENSG00000281655, DHX38, ENSG00000231856, LGR4, EI24, RPL22P19, ENSG00000256591,
LINC02869, MRGPRX4, LMBR1L, CD160, AL136115.1, AC069287.2, DRAP1, ANKRD52, KANSL3, AC245884.8, FHIP1B, CDC42BPA, IKBKE, KRTAP13-3, ZNF432, SMARCD2, RPGRIP1L, RPL23, CXXC4-AS1, TIMM22, SFXN2, GNPTG, ZNF808, ZFP36L1, CDC42EP1,
TMEM165, TRBV30, TNFSF12-TNFSF13, MAP3K20, MLEC, ACADVL, ENSG00000274269, ENSG00000250600, AC026414.1, TBC1D9B, ING3, CCNDBP1, OSBPL11, PWP1, ENSG00000276521, TMCC3, AAR2, LRRC10B, NHLH2, OLFML2B, CEND1, CAPRIN2, RNU4ATAC2P, AC080013.4, ST8SIA1,
FBXO38, LTK, DNAAF11, SLC1A4, PRKY, RASA2, ANK2, ENSG00000273129, ENSG00000232528, LTF, TMEM106A, INTS14, ENSG00000237557, KLK6, PAK1, GNB2, GDPD3, AP000997.3, ENSG00000248019, ACAD11, MGRN1, CDH23, ENSG00000253991, SCD, AC008738.1,
ENSG00000133961, WDR24, AMOTL1, DDX51, POLM, MRO, MIR4634, LCT, RPL31P22, ENSG00000254027, ULBP1, FAM47E-STBD1, NAPEPLD, EZR, ZDHHC1, ZFAND3, ABLIM1, ENSG00000226944, PER3, NUP88, STX4, CPNE7, RNF166, PCSK7, GNB5

Factor: TCF7L2 (transcription factor 7 like 2)
